GO term: cell-cell contact zone
Species: Rattus norvegicus
Database: Gene Ontology annotations
Description: Extended zone of intimate apposition between two cells containing one or more types of intercellular junctions, e.g., the intercalated disk of muscle.
Identifier: GO:0044291
Synonyms: cell cell contact zone
Parent terms: is a cell-cell junction
Child terms with annotated genes: intercalated disc (67)
Aspect: cellular component
Evidence codes: IBA biological aspect of ancestor; IEA electronic annotation; ISO sequence orthology; ISS sequence or structural similarity

Genes annotated directly (7):
- Ajap1 (adherens junctions associated protein 1): is active in, IBA | located in, ISO
- Bloc1s6 (biogenesis of lysosomal organelles complex 1 subunit 6): is active in, IBA; IEA
- Cadm4 (cell adhesion molecule 4): is active in, IBA | located in, ISS; ISO
- Flcn (folliculin): colocalizes with, ISS; IEA | located in, ISO
- Jam3 (junctional adhesion molecule 3): is active in, IBA | located in, ISO
- Pkp4 (plakophilin 4): colocalizes with, IEA | located in, ISO
- Vcl (vinculin): is active in, IBA | located in, ISO

Genes annotated directly: located in, ISO (14):
Afdn, Ahnak, Baiap2l2, Flot2, Gja1, Jam2, Nectin2, Nectin3, Opalin, Pcdh9, Pecam1, Scrib, Tiam1, Tjp2

Genes annotated directly: located in, IEA; ISO (5):
Fgfrl1 Nectin1 Flot1 Rap2c Rap2b

Genes annotated directly: is active in, ISO (15):
- Pcdha2 (protocadherin alpha 2)
- Pcdha12 (protocadherin alpha 12)
- Pcdha11 (protocadherin alpha 11)
- Pcdha1 (protocadherin alpha 1)
- Pcdhac1 (protocadherin alpha subfamily C, 1)
- Pcdha5 (protocadherin alpha 5)
- Pcdha13 (protocadherin alpha 13)
- Pcdha4 (protocadherin alpha 4)
- Pcdhac2 (protocadherin alpha subfamily C, 2)
- Pcdha3 (protocadherin alpha 3)
- Pcdha9 (protocadherin alpha 9)
- Pcdha7 (protocadherin alpha 7)
- Pcdha6 (protocadherin alpha 6)
- Pcdha10 (protocadherin alpha 10)
- Pcdha8 (protocadherin alpha 8)

Further genes annotated to more specific terms (65):
AABR07034767.1, Actn1, Adra1b, Akap6, Ank2, Ank3, Ankrd23, Anxa5, Anxa6, Atp1a1, Atp1a2, Atp1b1, Atp2a2, Camk2d, Capzb, Cav3, Cdh2, Ctnna1, Ctnna3, Ctnnb1, Cxadr, Des, Dsc2, Dsg2, Dsp,
Dst, Fgf13, Fhod1, Fxyd1, Gja5, Hamp, Itgb1, Itgb6, Jup, Kcna5, Kcnj11, Kcnj2, Kcnk2, Myh1, Nrap, Obscn, Pak1, Pgm5, Pik3ca, Pkp2, Prkca, Ptk2, Rangrf, Scn1a, Scn1b,
Scn2a, Scn4b, Scn5a, Slc2a1, Slc31a1, Slc4a1, Slc8a1, Slc9a1, Sptan1, Sptbn4, Tjp1, Tln2, Tmem65, Vamp5, Xirp1
